GO term: TIM22 mitochondrial import inner membrane insertion complex
Species: Schizosaccharomyces pombe
Database: Gene Ontology annotations
Description: A multi-subunit complex embedded in the mitochondrial inner membrane that mediates the inner membrane insertion of multi-transmembrane spanning proteins that contain internal targeting elements. In yeast cells, TIM22 is a 300-kDa complex, consisting of four membrane integral subunits, Tim22, Tim54, Tim18 and Sdh3, and a peripheral chaperone complex consisting of the small TIM proteins, Tim9-Tim10-Tim12.
Identifier: GO:0042721
Synonyms: mitochondrial inner membrane protein insertion complex; Tim22 complex
Parent terms: is a inner mitochondrial membrane protein complex
Aspect: cellular component
Evidence codes: IBA biological aspect of ancestor; IEA electronic annotation; ISO sequence orthology; ISS sequence or structural similarity

Genes annotated directly (4):
- sdh3 (succinate dehydrogenase cytochrome B subunit): part of, ISO
- tim10 (Tim9-Tim10 complex subunit Tim10): part of, IBA
- tim22 (TIM22 inner membrane protein import complex subunit Tim22): part of, IEA; IBA
- tim54 (TIM22 inner membrane protein import complex subunit Tim54): part of, ISS; IBA
